Organism: Danio rerio
Source: Gene Ontology annotations
Aspect: biological process
Evidence codes: IBA biological aspect of ancestor; IEA electronic annotation; ISS sequence or structural similarity

Genes annotated directly (3):
- nme3 (NME/NM23 nucleoside diphosphate kinase 3): involved in, ISS
- cmpk2 (cytidine/uridine monophosphate kinase 2): involved in, IBA
- dtymk (deoxythymidylate kinase (thymidylate kinase)): involved in, IBA; IEA

GO term: dTTP biosynthetic process
The chemical reactions and pathways resulting in the formation of dTTP, deoxyribosylthymine triphosphate.
Identifier: GO:0006235
Synonyms: dTTP anabolism; dTTP biosynthesis; dTTP formation; dTTP synthesis
Parent terms: is a deoxyribonucleoside triphosphate biosynthetic process; is a pyrimidine deoxyribonucleoside triphosphate biosynthetic process; is a pyrimidine deoxyribonucleotide biosynthetic process; is a dTTP metabolic process
